Sinopodophyllum hexandrum: curated Gene Ontology annotations
Source: UniProt-GOA
Evidence codes: IDA direct assay; IEP expression pattern

2-oxoglutarate-dependent dioxygenase activity (molecular function, GO:0016706)
- 2-ODD (Deoxypodophyllotoxin synthase): enables, IDA PMID:26359402

O-methyltransferase activity (molecular function, GO:0008171)
- OMT1 (Desmethyl-yatein O-methyltransferase): enables, IDA PMID:26359402
- OMT3 (Pluviatolide O-methyltransferase): enables, IDA PMID:26359402

S-adenosylmethionine-dependent methyltransferase activity (molecular function, GO:0008757)
- OMT1: enables, IDA PMID:26359402
- OMT3: enables, IDA PMID:26359402

dirigent protein activity (molecular function, GO:0102910)
- DIR (Dirigent protein): enables, IDA PMID:26359402

lariciresinol reductase activity (molecular function, GO:0010284)
- PLR (Bifunctional pinoresinol-lariciresinol reductase): enables, IDA PMID:26359402

oxidoreductase activity, acting on paired donors, with incorporation or reduction of molecular oxygen (molecular function, GO:0016705)
- CYP71CU1 (Desmethylyatein synthase): enables, IDA PMID:26359402
- CYP719A23 (Pluviatolide synthase): enables, IDA PMID:26359402
- CYP82D61 (Demethylepipodophyllotoxin synthase): enables, IDA PMID:26359402
- CYP71BE54 (Desmethyl-deoxy-podophyllotoxin synthase): enables, IDA PMID:26359402

pinoresinol reductase activity (molecular function, GO:0010283)
- PLR: enables, IDA PMID:26359402

secoisolariciresinol dehydrogenase activity (molecular function, GO:0120529)
- SDH (Secoisolariciresinol dehydrogenase): enables, IDA PMID:26359402

(+)-pinoresinol catabolic process (biological process, GO:1902125)
- PLR: involved in, IDA PMID:26359402

(-)-secoisolariciresinol biosynthetic process (biological process, GO:1902138)
- PLR: involved in, IDA PMID:26359402

lignan biosynthetic process (biological process, GO:0009807)
- SDH: involved in, IDA PMID:26359402

phenylpropanoid biosynthetic process (biological process, GO:0009699)
- CYP71CU1: involved in, IDA PMID:26359402
- CYP719A23: involved in, IDA PMID:26359402
- OMT1: involved in, IDA PMID:26359402
- SDH: involved in, IDA PMID:26359402
- CYP82D61: involved in, IDA PMID:26359402
- 2-ODD: involved in, IDA PMID:26359402
- OMT3: involved in, IDA PMID:26359402
- PLR: involved in, IDA PMID:26359402
- CYP71BE54: involved in, IDA PMID:26359402
- DIR: involved in, IDA PMID:26359402

response to UV (biological process, GO:0009411)
- SDH: involved in, IEP PMID:23653238
- PLR: involved in, IEP PMID:23653238
- DIR: involved in, IEP PMID:23653238

response to jasmonic acid (biological process, GO:0009753)
- SDH: involved in, IEP PMID:23653238
- PLR: involved in, IEP PMID:23653238
- DIR: involved in, IEP PMID:23653238

response to wounding (biological process, GO:0009611)
- CYP71CU1: involved in, IEP PMID:26359402
- CYP719A23: involved in, IEP PMID:26359402
- OMT1: involved in, IEP PMID:26359402
- SDH: involved in, IEP PMID:26359402; involved in, IEP PMID:23653238
- 2-ODD: involved in, IEP PMID:26359402
- OMT3: involved in, IEP PMID:26359402
- PLR: involved in, IEP PMID:26359402; involved in, IEP PMID:23653238
- DIR: involved in, IEP PMID:26359402; involved in, IEP PMID:23653238
